Organism: Homo sapiens
Source: Enrichr library Rummagene transcription factors
Set type: gene sets mined from supplementary tables of open-access papers
Resource: https://rummagene.com/

Genes (9):
- GLI1 (GLI family zinc finger 1)
- ZEB1 (zinc finger E-box binding homeobox 1)
- ZEB2 (zinc finger E-box binding homeobox 2)
- ZFX (zinc finger protein X-linked)
- ZNF143 (zinc finger protein 143)
- ZNF263 (zinc finger protein 263)
- ZNF32 (zinc finger protein 32)
- ZNF384 (zinc finger protein 384)
- ZNF687 (zinc finger protein 687)

Gene set: PMC10339807-fphys-14-1129889.pdf-0-Name Of C2H2-ZF Protein CREBZF
Study: PMC10339807
